Organism: Homo sapiens
Source: Enrichr library Rummagene transcription factors
Set type: gene sets mined from supplementary tables of open-access papers
Resource: https://rummagene.com/

Genes (61):
ABCA1, ANXA7, ASF1A, BATF, BNIP3, BNIP3L, BTN2A1, BTN2A2, BTN2A3P, CALR, CCDC28B, CCNG2, CREBZF, CREM, CUX2, DDIT4, DENND4A, DNAJB1, EVI2A, FDXR, FNBP1, GPER1, GPM6A, H1-10, HLA-DMB,
HLA-DQA1, HLA-DQA2, HLA-DQB1, HLA-DQB2, HMCES, ID1, ID3, ID4, IGLL1, IGLL5, IKBKE, IL7R, IRF4, KDM3A, LRP4, LSS, MAN1A1, MT1X, MT2A, MYBL1, NARF, NFKBIE, OLFML2A, P4HA1, PIK3C2B,
PLCXD1, PRKACB, PTPRC, RPS6KA1, SEC14L1, SPG11, STAP1, SYNCRIP, TXNIP, VEGFA, VGLL4

Set: PMC3566944-1478-811X-10-43.nxml--LPS IRF6
Study: PMC3566944
